# anticoagulation

Organism: Homo sapiens
Source: Harmonizome dataset GeneRIF Biological Term Annotations
Set type: biological term
Association: gene-biological term associations from literature-supported statements describing functions of genes
Measurement: association by literature curation

Genes (14):
CYP2C19 CYP2C9 CYP3A4 CYP4F2 EPHX1 F5 HSF1 ICAM1 MGP MIF PROC SCFV THBD VKORC1
